Gene list: Arginase deficiency
Species: Homo sapiens
Database: Enrichr library Rare Diseases GeneRIF ARCHS4 Predictions
Set type: genes associated with a disease
Resource: https://www.ncbi.nlm.nih.gov/gene/about-generif

Genes (200):
ABCD1, ACP5, ACSL1, ADA2, ADAM8, ADCY7, ADGRE2, ADORA2A, AIF1, AMPD3, AOAH, AP5B1, APOBR, ARAP1, ARPC1B, ARPC4, ARRB2, BCL3, C1QA, C1QC, C3AR1, C5AR1, CAPG, CAPZB, CCR1,
CCR5, CCRL2, CD14, CD163, CD4, CD53, CD68, CD84, CD86, CEBPB, CH507-9B2.1, CHST11, CMKLR1, CREG1, CSF1R, CTSB, CTSD, CTSH, CTSL, CTSS, CTSZ, CXCL16, CXCL3, CYBA, CYBB,
CYTH4, DHX58, EFHD2, EHD1, ELF4, EMILIN2, EMP3, FCER1G, FCGRT, FERMT3, FGR, FLVCR2, FMNL1, FPR3, FTL, FURIN, GAA, GBP2, GM2A, GMIP, GNAI2, GPR84, GPSM3, GRN, HCK,
HCLS1, HEXB, HK3, HLA-A, HLA-E, ICAM1, IER3, IFI30, IFNGR2, IL10RA, IL17RA, IL1RN, IRF5, ITGAM, ITGAX, KCNK13, KCNN4, LACTB, LAMP1, LAPTM5, LCP1, LCP2, LGALS9, LGMN, LILRA6,
LILRB1, LILRB2, LILRB3, LILRB4, LITAF, LRRC25, LSP1, LYN, MAN2B1, MAP2K3, MAPKAPK2, METRNL, MGAT1, MMP19, MMP9, MOB3C, MSC, MYO9B, NCF2, NCF4, NCKAP1L, NFKB1, NFKB2, NFKBIE, NINJ1,
NOD2, NPC2, NPL, OAZ1, OGFR, OSCAR, PIK3AP1, PIK3R5, PILRA, PIM3, PLA2G7, PLAUR, PLCB2, PLEK, PLEKHO1, PLEKHO2, PPM1M, PPP1R18, PRKCD, PSAP, PTAFR, PTPRE, RAB20, RAB5C, RAB7B,
RAPGEF1, RELB, RHOG, RIN3, RNF19B, RPS6KA1, SBNO2, SH3BP1, SIGLEC1, SIGLEC9, SIRPA, SLAMF8, SLC15A3, SLC2A6, SLC43A2, SPHK1, SPI1, SQOR, SRC, STAB1, STK40, STX11, STXBP2, TAP1, TBXAS1,
TCIRG1, THEMIS2, TICAM1, TLR2, TLR8, TMEM127, TNF, TNFAIP2, TNFRSF14, TNFRSF1B, TNFSF13, TNIP1, TOM1, TPP1, TRAF1, TREM2, TRIM25, TYMP, TYROBP, UNC93B1, VASP, VAV1, VSIG4, WAS, ZC3H12A
